# skin squamous cell carcinoma

Organism: Homo sapiens
Source: Rat Genome Database disease ontology annotations
Evidence codes: IAGP association of genotype and phenotype; IEP expression pattern; ISO sequence orthology; ISS sequence or structural similarity

A skin carcinoma that has material basis in squamous cells.

Genes annotated directly (7):
- CTCF (CCCTC-binding factor): IAGP PMID:27974201
- DDX5 (DEAD-box helicase 5): IEP PMID:22548649
- FAT1 (FAT atypical cadherin 1): disease progression, ISO PMID:33328637
- FGF10 (fibroblast growth factor 10): ISO PMID:24582960
- FYN (FYN proto-oncogene, Src family tyrosine kinase): ISS from MouseDO
- KNSTRN (kinetochore localized astrin (SPAG5) binding protein): IAGP PMID:25194279; IAGP PMID:30972880
- PTEN (phosphatase and tensin homolog): ameliorates, ISO PMID:24582960

Further genes annotated to more specific terms (5):
- NLRP1 (NLR family pyrin domain containing 1)
- NOTCH1 (notch receptor 1)
- NOTCH2 (notch receptor 2)
- PIK3CA (phosphatidylinositol-4,5-bisphosphate 3-kinase catalytic subunit alpha)
- TGFBR1 (transforming growth factor beta receptor 1)

Identifier: DOID:3151
Synonyms: cutaneous squamous cell carcinoma; epidermoid skin carcinoma; spinous cell carcinoma; squamous cell carcinoma of skin
Parent terms: is a squamous cell carcinoma; is a skin carcinoma
Child terms with annotated genes: keratoacanthoma (5)
